# sucrose:proton symporter activity

Organism: Bos taurus
Source: Gene Ontology annotations
Aspect: molecular function
Evidence codes: IBA biological aspect of ancestor; IEA electronic annotation

Enables the transfer of a solute or solutes from one side of a membrane to the other according to the reaction: sucrose(out) + H+(out) = sucrose(in) + H+(in).

Genes annotated directly (2):
- SLC45A3 (solute carrier family 45 member 3): enables, IBA; IEA
- SLC45A4 (solute carrier family 45 member 4): enables, IBA; IEA

Identifier: GO:0008506
Synonyms: sucrose:hydrogen symporter activity
Parent terms: is a carbohydrate:proton symporter activity; is a sucrose:monoatomic cation symporter activity
